Transcription factor: SP9 (Sp9 transcription factor)
Species: Homo sapiens
Database: ChEA3 tissue library, lymphatic
Content: genes co-expressed with the factor in samples of this tissue

Co-expressed genes (300):
MAGEA2B, TMEM125, RP11-15B17.2, USP24P1, ARHGAP42P1, AC018865.11, NKX3-1, CARTPT, COX7B2, CH17-38B12.4, KLK4, RP11-140C18.2, RP11-566K19.8, AMD1, C1orf116, RP11-566K19.11, GTF2IP3, CLDN8, SPDEF, GAGE13, CYP4F27P, SYCE3, KB-1562D12.3, MAGEA12, RNF225,
ACACA, GPR158, OR52E7P, DNASE2B, OR8F1P, IGHV1OR15-6, RP11-20I6.1, OR8B1P, RP11-726G23.12, RP11-137L10.5, RP11-1315F8.2, OR8G3, RPL12P20, RP11-599B13.9, CXADRP2, CLDN12, GAGE12F, GAGE12G, ABCC4, OR52E4, KLKP1, ENDOD1, ARFGEF3, CYP4F30P, ZNF519P2,
MAGEA3, PHF2P2, VCY, VCY1B, MBOAT2, ABHD2, STX19, FOXD4, CREB3L4, LIMCH1, KLK3, SORD, KLK2, CSAG1, MIA3, LAMA3, MAOA, HES6, RP11-32B5.2, RP11-341B24.3, TMPRSS2, UGT2B28, AC133551.1, RP11-419C19.1, CLGN,
TP53TG3F, TRIM49D1, TRIM53BP, PGBD4P8, OR52Q1P, RAB6C-AS1, POTEI, OR8D1, NCAPD3, ARHGAP42P2, ACSL3, RP11-498E11.2, TRIM49D2, USP54, RAB6D, DHCR24, STEAP1, TRIM53AP, OR8B4, AC142525.1, ELOVL7, MPC2, MAGEA6, HMGN1P12, NF1P2,
PLPP6, TMEFF2, UGT2B24P, IL1RAPL1, ODC1, RP11-700F16.2, RDH11, C9orf152, SMS, SLC45A3, RP11-346C16.6, MAGEA2, ATG12P2, SACK1A, CSAG4, RP11-419C19.3, FOXD4L5, CARS1P2, PATE3, RP11-285M22.2, RLN1, PEX10, AC009237.2, PLA2G4F, STYXL2,
RP1-207H1.2, MAGEC2, FOXA1, RAB6C, ZG16B, AC018865.5, MTND3P2, AC067940.1, AC124312.1, PGM3, KLF2P3, RP11-476J6.1, OR8D2, NBEAP1, ZNF812P, WI2-2118C23.2, ZNF519P3, DBT, AMELX, CDRT15P10, STK39, FADS2, RP11-1084J3.3, HTR2C, RP11-533K9.3,
COX6CP15, POTEE, CLDN7, OR7E96P, MYO6, EPB41L4B, OR10D3, OR13K1P, DBI, OR8X1P, PKP3, GNMT, MAPK6, SNX18P2, AMACR, SETD7, RP11-497H16.8, CALR4P, AP1M2, GTF2IP6, BBS4, CYP2C19, RP11-299A16.1, RP11-744O11.2, SHROOM3,
GRK1, RP11-1J11.1, RP11-525G12.1, RP11-241F15.10, KCNN2, EFL1P2, KRT8, RAB4A, RWDD2A, RHOU, TRIM36, CTA-444M12.3, RP11-142C4.4, EEF1B2P8, TRGJP, AHCYP8, WSB2, PPP3CA, STEAP2, POTEB, RP11-393N4.1, GAGE1, RP11-400G3.3, FAR2P4, OR8G5,
RP11-429A20.2, RP11-928F19.3, RNF224, ECI2, NF1P1, RP11-34H11.6, RP11-810K23.9, DEGS1, GAGE12H, RP11-548K12.3, OR13H1, RP11-268G12.2, GRHL2, VDAC2P1, EPHA6, MME, BDP1, NF1P9, OR8B9P, TMEM52, CYP4F62P, RP1-206D15.5, MESP1, CENPN, NEDD4L,
SYT4, OTUD7B, TP53TG3B, MNMIP1, JPT2, RP11-554D14.3, BCAP31P1, CTD-2265D6.2, ARHGEF26, HERC3, TAFA4, CSPG5, APPBP2, RP11-810K23.10, GPRIN2, HOMER2, MAP9, FAAH, GLYATL1P4, CMTM4, POTEF, RP11-478B11.2, EGF, ZBBX, BNIP3P39,
OR8B6P, GTF2H2, FECH, CDS1, OR52E6, UAP1, CHRNA2, NUDT12, DEFB126, OR8C1P, RP11-846F4.10, UGT2B25P, RBBP8NL, RP11-26J3.4, MTND2P11, MEAF6, COX7A2P1, HOXB13, FBXL17, PGAM1P4, KLK15, DSC2, CDK19, DHRS7, RP11-536C10.20,
ERI2, GLYATL1, CYB5A, SAR1B, RP11-163O19.10, RP11-22C11.1, PUDPP1, LDHAL6EP, FOXD4L4, GS1-594A7.5, DEUP1, HMGCR, RP11-56P9.5, PYCR1, RP11-191L9.5, AMTN, PRKAA1, IDH1, RP11-241F15.3, CANT1, RGS9BP, OR52E5, PRR15L, ISCA1P4, TRGJ1
